UACC-893
Homo sapiens, Harmonizome dataset COSMIC Cell Line Gene Mutation Profiles

Set type: cell line
Association: gene-cell line associations by mutation of gene in cell line
Measurement: gene mutation by data aggregation

Genes (452):
ABCA12, ABCC10, ABRAXAS1, ACADL, ACAP1, ACO1, ACP3, ACSL1, ACTL7B, ACTN2, ACTR1B, ADAMTS2, ADAMTSL2, ADCY2, AFMID, AIPL1, AJUBA, ANKRD16, ANKRD36C, ANO3, ANO6, ANOS1, AOC2, AP1G1, APLNR,
AQP9, ARHGAP24, ARHGEF12, ARHGEF6, ATL2, ATP6V0A4, AXDND1, BBS1, BCL7B, BICD2, BMP2K, BPHL, BRD2, BRD3, BTK, C5, CA12, CABLES2, CAPN11, CASP5, CATSPERT, CBLL2, CCZ1, CD163, CD28,
CDC123, CDC25B, CDH1, CDH7, CDKAL1, CDT1, CELA1, CEP112, CEP152, CEP192, CEP76, CETP, CFAP70, CGN, CHD5, CHRNA9, CHST11, CIITA, CIPC, CLCN5, CLCNKB, CLEC18B, CMYA5, CNGB3, CNTLN,
COG5, COL14A1, COL16A1, COL20A1, COL5A3, COQ6, CPA4, CPA6, CRIPT, CRTAM, CRYBG1, CUL4B, CX3CR1, CYP4F11, DAAM2, DAGLA, DCAF13, DDX53, DDX60L, DGAT2, DGKD, DHX35, DKK1, DLG2, DLL1,
DNAH12, DNAH3, DNAJA3, DNMT3L, DSPP, DST, EBF4, EEF2, EEFSEC, EFHC1, EGFL6, EIF4A3, ELL3, ELMO3, ELOVL5, EMC8, ERO1B, ESYT2, EXO1, FAM171A2, FAM186B, FAM90A20, FBN1, FBN2, FBXL7,
FBXO40, FCGR2B, FLG, FLVCR1, FNIP1, FRAS1, FUS, FZD2, GABRG1, GALNT10, GALNT13, GALNT9, GART, GDAP1L1, GIMAP2, GLA, GNAI3, GOLGA6A, GOLGA8F, GPR142, GPRC6A, GREB1, GRM4, H2AC20, H2AC8,
HAVCR1, HDLBP, HLA-C, HMOX2, HNRNPH1, HORMAD2, IARS1, IFT88, IGFN1, IGSF8, IL1RAPL1, IL25, INO80D, INPP5D, IPO5, IQGAP3, IRAG1, IRAK1, ITGA7, JAG2, JMY, KCNB2, KCNJ2, KHSRP, KIF3C,
KIR2DS4, KRT82, LAMC2, LCE2C, LEO1, LIAS, LIG3, LIMA1, LIPI, LRP5, LRRIQ4, LSR, LTBP3, LTN1, MADD, MAGEB6, MAMLD1, MAP3K2, MAP3K4, MARCHF10, MARS1, MCTS1, MDN1, MDP1, MED26,
METTL25B, MFAP3L, MGAT3, MIA2, MICAL1, MICAL2, MMP14, MOS, MRAS, MRPL18, MTF2, MUC21, MUC4, MYO10, MYO7A, MYO7B, MYO9B, MYOC, MYOM3, NAE1, NAMPTP1, NAP1L1, NCKAP5, NCKAP5L, NCOR2,
NEMP2, NEU1, NIBAN1, NKTR, NLGN1, NLRP14, NME9, NPM1, NRAP, NRBP1, NSUN5, NTRK1, NWD2, NYNRIN, OBSCN, OLFML1, OPTC, OR10A7, OR10K1, OR2L13, OR2M5, OR4K17, OR4X2, OR5AP2, OR5K4,
OR8I2, OR8J3, OR8K1, OSBP2, OTOG, PAM16, PAPPA, PAPPA2, PAX8, PBXIP1, PCK1, PDCD11, PDE6B, PDILT, PDZD2, PER2, PEX2, PEX5L, PHF24, PHF3, PHLDB1, PHLPP2, PHRF1, PIAS4, PIGS,
PIK3CA, PIK3CD, PKD1, PKDREJ, PKIA, PLA2G4F, PLCXD3, PLEKHA7, PLEKHG4B, PLXDC1, PLXNA1, POLR3GL, PPP1R18, PPP2R5E, PPP4R3B, PPRC1, PRDM15, PRDM2, PRF1, PRKACA, PRND, PSG9, PSMA3, PTCH2, PTGER2,
PTPN2, PXDN, PXDNL, R3HDM2, RAB3IL1, RAVER1, RBBP7, RBM24, RBM6, RC3H2, RHCE, RIC1, RILPL1, RIOK1, RIPK4, RLIM, RNF38, RNF6, RNLS, ROS1, RP1, RPAP1, RPF1, RPGRIP1, RPL7,
RUSC2, RWDD1, SACK1A, SAMD4A, SAMSN1, SART3, SCAF4, SCAND3, SCN10A, SCN8A, SDR16C5, SENP1, SEPTIN8, SERPINI2, SETX, SGO1, SH3BP4, SHANK2, SI, SIM2, SLC24A2, SLC28A2, SLC33A1, SLC35A2, SLC38A12,
SLC39A13, SLC39A7, SLC3A1, SLC41A3, SLC4A5, SLC5A11, SLC7A6OS, SLC9C1, SLCO3A1, SLCO4A1, SLITRK3, SLITRK4, SMARCA4, SOS1, SOX5, SPAG9, SPINK14, SPRED2, SPRR4, SREBF2, SREK1, SSPN, SSX2IP, ST3GAL6, STK36,
SULT1C2, SUV39H2, SV2C, SVEP1, SVIL, SYT5, TAF1B, TBK1, TCF7L2, TCN2, TCOF1, TDRD9, TEX11, TEX2, TGFBR2, TGFBRAP1, THADA, THAP9, TMEM156, TMEM217, TMEM63A, TMPRSS9, TOM1L1, TP53, TRAF3IP3,
TRAPPC8, TRIM6, TRIM6-TRIM34, TRIP6, TRIT1, TRPM7, TRPV4, TRPV5, TSC22D4, TSPAN14, TTN, TUBB2A, TULP4, TXNRD3, UNC79, URB1, URB2, UTP14C, UTP15, UTP6, UTRN, UVRAG, VASH2, VAV3, VCX,
VPS4A, WDR20, WDR72, WIPF2, WIPI2, WNK1, WNT3, XPO6, ZBTB18, ZBTB21, ZC3H8, ZFHX4, ZFYVE9, ZNF16, ZNF222, ZNF236, ZNF253, ZNF408, ZNF492, ZNF500, ZNF609, ZNF644, ZNF709, ZNF732, ZNF736,
ZNF831, ZNF837
